Gene list: hoof
Species: Homo sapiens
Database: Harmonizome dataset TISSUES Text-mining Tissue Protein Expression Evidence Scores
Description: A hoofed foot especially of a horse. (BRENDA Tissue and Enzyme Source Ontology, BTO_0003994)
Set type: tissue
Association: protein-tissue associations from automated text-mining of biomedical literature
Measurement: association by text-mining

Genes (75):
- GPR15 (G protein-coupled receptor 15)
- CDY2A (chromodomain Y-linked 2A)
- TPSB2 (tryptase beta 2)
- NFAM1 (NFAT activating protein with ITAM motif 1)
- CDY1B (chromodomain Y-linked 1B)
- KDELR1 (KDEL endoplasmic reticulum protein retention receptor 1)
- TPSAB1 (tryptase alpha/beta 1)
- MUSTN1 (musculoskeletal, embryonic nuclear protein 1)
- IFI30 (IFI30 lysosomal thiol reductase)
- SELENOS (selenoprotein S)
- SIVA1 (SIVA1 apoptosis inducing factor)
- MAGEE1 (MAGE family member E1)
- CHD1L (chromodomain helicase DNA binding protein 1 like)
- SEMA4A (semaphorin 4A)
- COL17A1 (collagen type XVII alpha 1 chain)
- TOP3A (DNA topoisomerase III alpha)
- MMP2 (matrix metallopeptidase 2)
- INTS11 (integrator complex subunit 11)
- TCHH (trichohyalin)
- FABP9 (fatty acid binding protein 9)
- IARS1 (isoleucyl-tRNA synthetase 1)
- BTD (biotinidase)
- ITGA6 (integrin subunit alpha 6)
- LAMC2 (laminin subunit gamma 2)
- INS (insulin)
- FLAD1 (flavin adenine dinucleotide synthetase 1)
- EDN1 (endothelin 1)
- METTL13 (methyltransferase 13, eEF1A N-terminus and K55)
- MAZ (MYC associated zinc finger protein)
- LAMB2 (laminin subunit beta 2)
- MON1A (MON1 vesicular trafficking associated A)
- HP (haptoglobin)
- HPR (haptoglobin-related protein)
- SNCG (synuclein gamma)
- IQGAP1 (IQ motif containing GTPase activating protein 1)
- CDAN1 (codanin 1)
- MYRF (myelin regulatory factor)
- PARK7 (Parkinsonism associated deglycase)
- ADAMTS3 (ADAM metallopeptidase with thrombospondin type 1 motif 3)
- ADAMTS1 (ADAM metallopeptidase with thrombospondin type 1 motif 1)
- S100A12 (S100 calcium binding protein A12)
- MMP9 (matrix metallopeptidase 9)
- EXT1 (exostosin glycosyltransferase 1)
- GGT1 (gamma-glutamyltransferase 1)
- KRT14 (keratin 14)
- ADAMTS5 (ADAM metallopeptidase with thrombospondin type 1 motif 5)
- COL7A1 (collagen type VII alpha 1 chain)
- ADAMTS4 (ADAM metallopeptidase with thrombospondin type 1 motif 4)
- EEF1A1P6 (eukaryotic translation elongation factor 1 alpha 1 pseudogene 6)
- POLI (DNA polymerase iota)
- ATP2C1 (ATPase secretory pathway Ca2+ transporting 1)
- P2RX1 (purinergic receptor P2X 1)
- P2RX2 (purinergic receptor P2X 2)
- LBR (lamin B receptor)
- CCL7 (C-C motif chemokine ligand 7)
- P2RX3 (purinergic receptor P2X 3)
- LAX1 (lymphocyte transmembrane adaptor 1)
- RXRA (retinoid X receptor alpha)
- F3 (coagulation factor III, tissue factor)
- COMP (cartilage oligomeric matrix protein)
- AMBP (alpha-1-microglobulin/bikunin precursor)
- ADAM10 (ADAM metallopeptidase domain 10)
- EEF1A1 (eukaryotic translation elongation factor 1 alpha 1)
- MSX1 (msh homeobox 1)
- ATF3 (activating transcription factor 3)
- KMT2A (lysine methyltransferase 2A)
- MSX2 (msh homeobox 2)
- HSD11B1 (hydroxysteroid 11-beta dehydrogenase 1)
- F2 (coagulation factor II, thrombin)
- AHSG (alpha 2-HS glycoprotein)
- ADAM17 (ADAM metallopeptidase domain 17)
- COX5A (cytochrome c oxidase subunit 5A)
- TIMP3 (TIMP metallopeptidase inhibitor 3)
- ALB (albumin)
- VCAN (versican)
